GO term: preribosome binding
Species: Xenopus tropicalis
Database: Gene Ontology annotations
Description: Binding to a preribosome.
Identifier: GO:1990275
Parent terms: is a ribonucleoprotein complex binding
Aspect: molecular function
Evidence codes: IBA biological aspect of ancestor; ISS sequence or structural similarity

Genes annotated directly (4):
- znf593 (zinc finger protein 593): enables, ISS
- tma16 (translation machinery associated 16 homolog): enables, ISS
- nvl (nuclear VCP like): enables, IBA
- afg2b (AFG2 AAA ATPase homolog B): enables, ISS
